Cell type: B cells, Nose
Species: Homo sapiens
Database: singleCellBase
Subtypes: Circulating rv-specific B cells; Class-switched t-bet+ B cells; Memory B cells
Papers: T-bet+ Memory B Cells Link to Local Cross-Reactive IgG upon Human Rhinovirus Infection | Activation of the 15-lipoxygenase pathway in aspirin-exacerbated respiratory disease
Tissue: Nose

Markers, PMID 31940481 (2):
CD19, MS4A1

Markers, PMID 31940481 (1):
ITGAX

Markers, PMID 31940481 (2):
CD27 CR2

Markers, PMID 32371071 (1):
- CD79A (CD79a molecule)
